RNA import into nucleus
Xenopus laevis, Gene Ontology annotations

The import of RNA from the cytoplasm to the nucleus.

Identifier: GO:0006404
Synonyms: RNA import into cell nucleus; RNA transport from cytoplasm to nucleus; RNA-nucleus import
Parent terms: is a RNA transport; is a import into nucleus
Child terms with annotated genes: snRNA import into nucleus (2)
Aspect: biological process
Evidence codes: ISS sequence or structural similarity

Genes annotated directly (1):
- tpr.S (translocated promoter region, nuclear basket protein S homeolog): acts upstream of or within, ISS

Further genes annotated to more specific terms (2):
snupn.L ran.L
